Set: HUO-3N1
Species: Homo sapiens
Database: Harmonizome dataset COSMIC Cell Line Gene CNV Profiles
Description: A immortal human cell line cell that has the characteristics: Human cell line derived from osteosarcoma. TKG0452(Deposited from Tohoku Univ.). (Cell Line Ontology, CLO_0050099)
Set type: cell line
Association: gene-cell line associations by copy number variation of gene across cell lines
Measurement: copy number variation by microarray

High copy number (82):
SPAG1, POLR2K, LOC100288748, RNF19A, ANKRD46, MIR4471, INTS8, OSR2, FZD6, COX6C, FBXO43, STK3, MIR3151, DPY19L4, BAALC, ESRP1, RGS22, TSPYL5, LOC100500773, UQCRB, CTHRC1, ATP6V1C1, SDC2, KLF10, GDF6,
TP53INP1, MIR599, MIR3150A, CCNE2, MIR3150B, NDUFAF6, PTDSS1, PLEKHF2, MIR875, ZNF706, CPQ, SLC25A32, RRM2B, AZIN1, NCALD, MIR5680, NACA4P, DCAF13, UBR5, CFAP418, ODF1, VPS13B, GRHL2, DPYS, DCSTAMP,
LRP12, SYBU, ENY2, RIMS2, NUDCD1, TRHR, PKHD1L1, EBAG9, TMEM74, ANGPT1, ZFPM2, KCNV1, ABRA, OXR1, COLEC10, TNFRSF11B, MAL2, ENPP2, TAF2, SAMD12-AS1, DSCC1, CCN3, SAMD12, DEPTOR, MTBP,
SNTB1, COL14A1, MRPL13, SNORD77, MIR2053, CSMD3, SNORD112

Low copy number (10):
- ZCWPW2 (zinc finger CW-type and PWWP domain containing 2)
- GPC6 (glypican 6)
- LINC00693 (long independently transcribed non-coding RNA 693)
- RCBTB2 (RCC1 and BTB domain containing protein 2)
- LPAR6 (lysophosphatidic acid receptor 6)
- RBFOX1 (RNA binding fox-1 homolog 1)
- RB1 (RB transcriptional corepressor 1)
- FFAR3 (free fatty acid receptor 3)
- HCG4B (HLA complex group 4B)
- CES1P1 (carboxylesterase 1 pseudogene 1)
